Organism: Mus musculus
Source: miEAA, miRPathDB GO Biological process mature

microRNAs (2):
- mmu-miR-503-5p
- mmu-miR-664-3p

microRNA set: lateral sprouting involved in mammary gland duct morphogenesis
